CNTFR-CLCF1 complex
Gallus gallus, Gene Ontology annotations

A protein complex that is composed of two soluble ciliary neurotrophic factor receptor alpha subunits (product of the CNTFR gene) and two molecules of cardiotrophin-like cytokine factor 1 (product of the CLCF1 gene). The complex is secreted into the extracellular space.

Identifier: GO:0097059
Parent terms: is a extracellular protein-containing complex
Aspect: cellular component
Evidence codes: IBA biological aspect of ancestor; IEA electronic annotation

Genes annotated directly (2):
- CLCF1 (cardiotrophin-like cytokine factor 1): part of, IBA; IEA
- CNTFR (ciliary neurotrophic factor receptor): part of, IBA; IEA
